Organism: Homo sapiens
Source: Harmonizome dataset CCLE Cell Line Proteomics
Set type: cell line
Association: gene-cell line associations by differential expression of genes across cell lines
Measurement: protein expression by mass spectrometry

Genes (362):
TOE1, LMF2, UBE2V1, ARHGEF18, SENP3, GBE1, LTB4R2, GPA33, SENP5, CAMK1D, KCTD15, KCTD18, MCMBP, CALD1, POT1, ERO1B, MON2, NADK2, DLGAP5, VPS28, SNX3, IRGQ, NHSL1, ZBTB35, DNAJC17,
CCPG1, BICRAL, TMEM127, FBXO7, GNAI3, GATD1, TMEM102, FANCD2, GLRX2, EBF4, LPCAT1, ZNF579, IVNS1ABP, PDZD11, CEP290, PKP4, HMGCS1, ALB, ARL5B, C8orf33, ERRFI1, DBNL, NOL11, PTGS1, BLMH,
ACAP2, CCL15, EPHA5, TUB, BCL2L12, UBE2I, GANAB, PFKFB3, PDIA3, CDC16, TXLNG, NECAP2, BARD1, URB1, ACY1, SYF2, NUDT2, RCAN1, TMPO, SART1, BIN2, RPUSD2, ADD2, PEA15, TTYH3,
SHMT2, OSTF1, DAPK1, SUPT4H1, FNTB, MTMR3, MACF1, PKNOX1, HERC5, NFKBIE, INCENP, EPG5, SLC26A6, AKR7A2, ZER1, CARS1, NAV2, ADK, MDN1, BCL11A, STX2, FOXJ2, RALY, LSM1, CRYAB,
UTP3, BCL2L15, CTBP1, ANGEL1, PLA2G15, CANX, CEP192, BRAF, IRF4, RMC1, CDC42BPA, SS18L2, THEM4, GTSE1, YTHDF1, DHX57, USP13, SEC24A, TPM1, CEP85, MAN1A1, TANC2, MAPRE3, CEND1, SERPINB6,
ERCC4, NCR3LG1, WAPL, DCAF1, TUBB6, E4F1, ENOPH1, IGKC, NAA20, PLD1, ZC3HAV1L, PPP1R35, WDR12, PFDN2, TTLL12, MLF2, PAPSS2, MYL6B, SAFB, CPNE5, CWC15, FBXW7, ILF3, NOB1, GPR107,
FAM89A, BCCIP, PELO, ALYREF, RPS20, RPL26, HLA-DPA1, ARPC1B, FAM204A, HOGA1, KLF3, NFYA, NECAP1, SLC25A32, ADSS2, HNRNPH3, MYOF, DCTN4, PHRF1, VCP, SRR, RASEF, WDR4, ZNF532, AKR1B10,
EIF4G2, EIF3J, QSOX1, KAT6B, PKP3, GPX1, ADGRA3, SH3BP1, P4HB, APRT, S100A9, SPTLC2, SPAG5, PUS7L, MSRB3, FOLR1, AMOTL1, NT5DC2, CDC7, H2AX, CEP350, PDIA4, DRG1, GAPDHS, PGLS,
ARPC3, RAB18, CNPY3, DPF3, EIF4G1, ISOC1, SNAP23, BIRC2, DNMT3A, SSRP1, CCDC97, BHMT, SUSD2, CDK16, EREG, CRIPT, KIF15, ILKAP, MSTO1, SOD2, HES1, WDCP, CDCA3, SLC6A6, PRPF8,
UBE2F, LIMA1, PRKAG1, PTPN23, GRPEL2, CARHSP1, RPL22L1, ERP29, XPO4, NDUFC1, ZNF177, MAGEA8, DDX28, SRI, TBL1X, SMU1, PYM1, UBAP1, NOMO2, HBA1, ADI1, YTHDF2, AZF1, TFB1M, PDK1,
CSE1L, ITGA6, RBM22, LRRC8D, CSTF2, FUCA1, NUMA1, PITHD1, TRMT1L, STAMBPL1, BRK1, DMD, PIAS2, PHF3, PSMD14, PARD6B, ABCC1, GCHFR, THBS1, SEC23A, BIRC5, BICD2, ZFAND5, CWC22, SNAP29,
ATP5F1E, RBM42, SRP19, PHF8, DIP2B, NEK1, SCO1, SMARCAL1, TPM4, TBC1D9, NDUFA2, NME4, RICTOR, MCM3, JPH2, TFG, MEAK7, MNAT1, ECM1, ZC2HC1A, PPP1R12C, UPF1, NSD3, WDR54, IQGAP3,
VAC14, PRKDC, TRIP13, COX7B, ROCK1, UBE2M, ETV6, TCP1, GRAMD1C, XPO5, MAN2A1, PTPN12, DDX6, GPX3, CSGALNACT2, SDAD1, TPST2, MAGED2, CUL2, STAM, ZNF597, SGSM3, NMT2, LSM14B, KIF1C,
ITGB4, BAIAP2, MRPL30, TRIM16, DHCR7, RAB1A, PIP4K2B, HSPA5, TAOK2, CDK2AP1, POLD1, SPRYD7, MAP3K7, NME6, MARK2, ZMIZ1, GYS1, ZNF3, TMEM65, BZW1, PTGES3, SMG9, MIA3, CBLL1, NNMT,
CLMN, RPL36, DCUN1D5, NEGR1, WDR36, RBM8A, MPRIP, IVD, RPS21, PAFAH1B1, TP53BP2, RPS10

Gene set: PANC0203_PANCREAS
Pancreatic Adenocarcinoma cell line (Cancer Cell Line Encyclopedia)
Link: https://depmap.org/portal/cell_line/PANC0203_PANCREAS
